inositol-1,3,4-trisphosphate 1-phosphatase activity
Homo sapiens, Gene Ontology annotations

Catalysis of the reaction: D-myo-inositol 1,3,4-trisphosphate + H2O = myo-inositol 3,4-bisphosphate + phosphate.

Identifier: GO:0052829
Parent terms: is a inositol trisphosphate phosphatase activity
Aspect: molecular function
Evidence codes: ISS sequence or structural similarity

Genes annotated directly (1):
- INPP1 (inositol polyphosphate-1-phosphatase): enables, ISS
